Compound: Phentolamine mesylate
Species: Homo sapiens
Database: DSigDB
Evidence: approved drug, ChEMBL activity

Targets (3):
- NFE2L2 (NFE2 like bZIP transcription factor 2): Potency 7307.8 nM
- KCNH2 (potassium voltage-gated channel subfamily H member 2): Potency 281.8 nM
- CYP2D6 (cytochrome P450 family 2 subfamily D member 6 (gene/pseudogene)): Potency 3162.3 nM; AC50 3162.28 nM
